connective
Drosophila melanogaster, FlyBase phenotype annotations (phenotypic class, or the anatomical structure affected)

A longitudinally oriented fascicle that connects two or more neuromeres.

Identifier: FBbt:00005104
Synonyms: longitudinal axon tract; longitudinal fascicle; longitudinal fiber
Parent terms: is a fascicle
Child terms with annotated genes: larval longitudinal connective (127); embryonic/larval supraesophageal connective (1); embryonic/larval cervical connective (4); frontal connective (2)

Genes whose perturbation gives this phenotype (11):
- zfh2 (Zn finger homeodomain 2): zfh2<vii-2> (embryonic stage) PMID:33705738
- Tace (tace): Tace<19> (embryonic stage) PMID:36476876
- fra (frazzled): fra<3> (embryonic stage) PMID:39353037
- comm (commissureless): comm<5> PMID:17049509
- mmy (mummy): mmy<GA74> (embryonic stage) PMID:16277981; mmy<GA760> (embryonic stage) PMID:16277981
- SoxN (SoxNeuro): SoxN<unspecified> PMID:12183372
- olf413 (olf413): olf413<SG1.1> (embryonic stage) PMID:38326892
- robo3 (roundabout 3): robo3<robo3ΔIg1> (embryonic stage) PMID:39909366; robo3<Δ> (embryonic stage) PMID:39909366; robo3<robo1ΔIg1> (embryonic stage) PMID:39909366; 1 more
- fra::robo3: fra::robo3<robo3FraIg1> (embryonic stage) PMID:39909366
- DAAM (Dishevelled Associated Activator of Morphogenesis): DAAM<Ex68> PMID:19052223
- robo1 (roundabout 1): robo1<mini-TG4.1> (embryonic stage) PMID:35348658

Further genes annotated to more specific terms (122):
- abs (abstrakt)
- CycA (Cyclin A)
- sad (shadow)
- spen (split ends)
- chs
- ttk (tramtrack)
- repo (reversed polarity)
- PlexB (Plexin B)
- Mtl (Mig-2-like)
- alphaTub67C (alpha-Tubulin at 67C)
- vvl (ventral veins lacking)
- Galphao (G protein alpha subunit o)
- Vav (Vav guanine nucleotide exchange factor)
- PlexA (Plexin A)
- vcg
- Sos (Son of sevenless)
- Atg1 (Autophagy-related 1)
- tok (tolkin)
- slp1 (sloppy paired 1)
- loco (locomotion defects)
- hth (homothorax)
- csw (corkscrew)
- shot (short stop)
- Dscam1 (Down syndrome cell adhesion molecule 1)
- vn (vein)
- chic (chickadee)
- Pvr (PDGF- and VEGF-receptor related)
- Hem (HEM-protein)
- pav (pavarotti)
- jing (jing)
- foi (fear-of-intimacy)
- noco
- SCAR (SCAR)
- lola (longitudinals lacking)
- rho (rhomboid)
- tgo (tango)
- Sema1a (Semaphorin 1a)
- sas (stranded at second)
- ctp (cut up)
- dock (dreadlocks)
- abof (about face)
- fzr (fizzy-related)
- Src64B (Src oncogene at 64B)
- beta-Spec (beta Spectrin)
- ptc (patched)
- Dr (Drop)
- mbc (myoblast city)
- dode (dorsal deviant)
- Unc-115a (Uncoordinated 115a)
- mid (midline)
- stan (starry night)
- pod1 (pod1 coronin)
- spg (sponge)
- HSPC300 (Haematopoietic stem/progenitor cell protein 300)
- Kr (Kruppel)
- ena (enabled)
- sbr (small bristles)
- hb (hunchback)
- dib (disembodied)
- Ppt1 (Palmitoyl-protein thioesterase 1)
- slp2 (sloppy paired 2)
- Ca-alpha1D (Ca[2+]-channel protein alpha[[1]] subunit D)
- tutl (turtle)
- InR (Insulin-like receptor)
- spi (spitz)
- oc (ocelliless)
- ap (apterous)
- en (engrailed)
- mas (masquerade)
- logo (longitudinal gone)
- gcm (glial cells missing)
- Reph (Regulator of eph expression)
- arm (armadillo)
- lab (labial)
- Ptr (Patched-related)
- schmalspur (schmalspur)
- Lar (Leukocyte-antigen-related-like)
- wwy (wrong way)
- S (Star)
- spdo (sanpodo)
- Wnt5 (Wnt oncogene analog 5)
- Cyfip (Cytoplasmic FMR1 interacting protein)
- mira (miranda)
- pros (prospero)
- Tbce (Tubulin-binding cofactor E)
- Ced-12 (Ced-12)
- AGO1 (Argonaute-1)
- run (runt)
- Kr-h1 (Kruppel homolog 1)
- pel (perle)
- loqs (loquacious)
- wg (wingless)
- pnt (pointed)
- sim (single-minded)
- N (Notch)
- sro (shroud)
- RhoGAP93B (Rho GTPase activating protein at 93B)
- siz (schizo)
- sli (slit)
- Egfr (Epidermal growth factor receptor)
- CadN (Cadherin-N)
- gkt (glaikit)
- trio (trio)
- kuz (kuzbanian)
- Stat92E (Signal-transducer and activator of transcription protein at 92E)
- hbn (homeobrain)
- alpha-Spec (alpha Spectrin)
- emc (extra macrochaetae)
- nerfin-1 (nervous fingers 1)
- stumps (stumps)
- lute (lute)
- Syx1A (Syntaxin 1A)
- D (Dichaete)
- inv (invected)
- brk (brinker)
- moch (mochtegern)
- Abl (Abl tyrosine kinase)
- kub (kubel)
- ems (empty spiracles)
- robo2 (roundabout 2)
- Hr3 (Hormone receptor 3)
- spo (spook)
